Organism: Xenopus laevis
Source: Xenbase phenotype annotations

Genes whose perturbation gives this phenotype (33):
- mycn.L (MYCN proto-oncogene, bHLH transcription factor L homeolog): morpholino injection PMID:21465669
- htt.S (huntingtin S homeolog): morpholino injection PMID:26192473
- sipa1l3.L (signal induced proliferation associated 1 like 3 L homeolog): morpholino injection PMID:27993984
- gdf6.S (growth differentiation factor 6 S homeolog): morpholino injection PMID:17010201
- dsp.L (desmoplakin L homeolog): morpholino injection PMID:30935896; CRISPR PMID:30935896
- smurf1.S (SMAD specific E3 ubiquitin protein ligase 1 S homeolog): mRNA injection PMID:22674516
- smurf2.S (SMAD specific E3 ubiquitin protein ligase 2 S homeolog): mRNA injection PMID:22674516; morpholino injection PMID:22674516
- aldh1a2.L (aldehyde dehydrogenase 1 family member A2 L homeolog): morpholino injection PMID:32918369
- smurf2.L (SMAD specific E3 ubiquitin protein ligase 2 L homeolog): mRNA injection PMID:22674516; morpholino injection PMID:22674516
- smarca5.S (SNF2 related chromatin remodeling ATPase 5 S homeolog): morpholino injection PMID:16169710
- cd63.L (CD63 molecule L homeolog): morpholino injection PMID:33274331
- dhfr.L (dihydrofolate reductase L homeolog): morpholino injection PMID:26144049
- otud3.L (OTU deubiquitinase 3 L homeolog): morpholino injection PMID:36503125
- gdf6.L (growth differentiation factor 6 L homeolog): morpholino injection PMID:17010201
- pax6.S (paired box 6 S homeolog): CRISPR PMID:31872467
- epha4.S (EPH receptor A4 S homeolog): morpholino injection PMID:27993984
- atp6v0c.L (ATPase, H+ transporting, lysosomal 16kDa, V0 subunit c L homeolog): mRNA injection PMID:21761475
- htt.L (huntingtin L homeolog): morpholino injection PMID:26192473
- sipa1l3.S (signal induced proliferation associated 1 like 3 S homeolog): morpholino injection PMID:27993984
- tp53rk.S (TP53 regulating kinase S homeolog): morpholino injection PMID:36116039
- pax6.L (paired box 6 L homeolog): CRISPR PMID:31872467
- smarca5.L (SNF2 related chromatin remodeling ATPase 5 L homeolog): morpholino injection PMID:16169710
- smurf1.L (SMAD specific E3 ubiquitin protein ligase 1 L homeolog): mRNA injection PMID:22674516
- dsp.S (desmoplakin S homeolog): morpholino injection PMID:30935896; CRISPR PMID:30935896
- atp6v0c.S (ATPase, H+ transporting, lysosomal 16kDa, V0 subunit c S homeolog): mRNA injection PMID:21761475
- nog4.S (noggin 4 S homeolog): mRNA injection PMID:26973133; morpholino injection PMID:26973133
- nog4.L (noggin 4 L homeolog): mRNA injection PMID:26973133; morpholino injection PMID:26973133
- chd1.S (chromodomain helicase DNA binding protein 1 S homeolog): morpholino injection PMID:32918369
- epha4.L (EPH receptor A4 L homeolog): morpholino injection PMID:27993984
- kmt2d.L (lysine methyltransferase 2D L homeolog): morpholino injection PMID:31813957
- aldh1a2.S (aldehyde dehydrogenase 1 family member A2 S homeolog): morpholino injection PMID:32918369
- mycn.S (MYCN proto-oncogene, bHLH transcription factor S homeolog): morpholino injection PMID:21465669
- chd1.L (chromodomain helicase DNA binding protein 1 L homeolog): morpholino injection PMID:32918369

Phenotype: abnormal eye morphology
Any unspecified morphological anomaly of the eye, such as, for example, abnormal shape or colour.
Identifier: XPO:0101817
Synonyms: abnormal morphology of eye
